long-chain fatty-acyl-CoA metabolic process
Aspergillus nidulans FGSC A4, Gene Ontology annotations

The chemical reactions and pathways involving long-chain fatty-acyl-CoAs, any derivative of coenzyme A in which the sulfhydryl group is in a thioester linkage with a long-chain fatty-acyl group. A long-chain fatty acid has an aliphatic tail containing 13 to 22 carbons.

Identifier: GO:0035336
Synonyms: long-chain fatty acyl CoA metabolic process; long-chain fatty acyl-CoA metabolism
Parent terms: is a fatty-acyl-CoA metabolic process
Aspect: biological process
Evidence codes: IBA biological aspect of ancestor

Genes annotated directly (3):
- ANIA_05348 (fatty acyl-CoA reductase): involved in, IBA
- ANIA_06432 (uncharacterized protein): involved in, IBA
- faa4 (long-chain fatty acid-CoA ligase FAA1): involved in, IBA
